# ameboidal-type cell migration

Organism: Homo sapiens
Source: Gene Ontology annotations
Aspect: biological process
Evidence codes: IDA direct assay

Cell migration that is accomplished by extension and retraction of a pseudopodium.

Genes annotated directly (1):
- CENPV (centromere protein V): acts upstream of or within, IDA PMID:19930468

Further genes annotated to more specific terms (70):
- ACVR2B (activin A receptor type 2B)
- AKT1 (AKT serine/threonine kinase 1)
- AMOT (angiomotin)
- AMOTL1 (angiomotin like 1)
- AMOTL2 (angiomotin like 2)
- ANLN (anillin, actin binding protein)
- APELA (apelin receptor early endogenous ligand)
- ARSB (arylsulfatase B)
- CCN3 (cellular communication network factor 3)
- CDC42 (cell division cycle 42)
- CER1 (cerberus 1, DAN family BMP antagonist)
- CORO1C (coronin 1C)
- CRB2 (crumbs cell polarity complex component 2)
- DAAM2 (dishevelled associated activator of morphogenesis 2)
- EDN1 (endothelin 1)
- EDNRA (endothelin receptor type A)
- ERBB4 (erb-b2 receptor tyrosine kinase 4)
- FAT2 (FAT atypical cadherin 2)
- FERMT1 (FERM domain containing kindlin 1)
- FN1 (fibronectin 1)
- FOLR1 (folate receptor alpha)
- GDNF (glial cell derived neurotrophic factor)
- GFAP (glial fibrillary acidic protein)
- GPC3 (glypican 3)
- HTR2B (5-hydroxytryptamine receptor 2B)
- IQGAP1 (IQ motif containing GTPase activating protein 1)
- ITGA4 (integrin subunit alpha 4)
- ITGB7 (integrin subunit beta 7)
- KANK1 (KN motif and ankyrin repeat domains 1)
- KANK2 (KN motif and ankyrin repeat domains 2)
- KIT (KIT proto-oncogene, receptor tyrosine kinase)
- KRT16 (keratin 16)
- KRT2 (keratin 2)
- LRG1 (leucine rich alpha-2-glycoprotein 1)
- MEGF8 (multiple EGF like domains 8)
- MMP2 (matrix metallopeptidase 2)
- MSTN (myostatin)
- NANOS1 (nanos C2HC-type zinc finger 1)
- NRP1 (neuropilin 1)
- NRP2 (neuropilin 2)
- NRTN (neurturin)
- OCLN (occludin)
- PDLIM1 (PDZ and LIM domain 1)
- PHACTR4 (phosphatase and actin regulator 4)
- PHOX2B (paired like homeobox 2B)
- PITX2 (paired like homeodomain 2)
- PKN1 (protein kinase N1)
- PKN2 (protein kinase N2)
- PKN3 (protein kinase N3)
- PLEC (plectin)
- PML (PML nuclear body scaffold)
- RADIL (Rap associating with DIL domain)
- ROCK1 (Rho associated coiled-coil containing protein kinase 1)
- SEMA3A (semaphorin 3A)
- SEMA3C (semaphorin 3C)
- SEMA3D (semaphorin 3D)
- SEMA3F (semaphorin 3F)
- SHH (sonic hedgehog signaling molecule)
- SMAD2 (SMAD family member 2)
- SMAD3 (SMAD family member 3)
- SMAD4 (SMAD family member 4)
- SOX10 (SRY-box transcription factor 10)
- SOX8 (SRY-box transcription factor 8)
- SRGAP2 (SLIT-ROBO Rho GTPase activating protein 2)
- TBX1 (T-box transcription factor 1)
- TESK1 (testis associated actin remodelling kinase 1)
- TGFBR1 (transforming growth factor beta receptor 1)
- TMIGD1 (transmembrane and immunoglobulin domain containing 1)
- TNS1 (tensin 1)
- ZEB2 (zinc finger E-box binding homeobox 2)

Identifier: GO:0001667
Synonyms: ameboid cell migration; amoeboid cell migration; amoeboidal cell migration
Parent terms: is a cell migration
Child terms with annotated genes: lamellipodium assembly involved in ameboidal cell migration (1); establishment of cell polarity involved in ameboidal cell migration (3); cell-matrix adhesion involved in ameboidal cell migration (2); mesodermal cell migration (1); epithelial cell migration (21); fibroblast migration (7); cell migration involved in gastrulation (5); trophoblast cell migration (6); mesenchymal cell migration (25)
